Compounds and their targets, Probes & Drugs
Organism: Homo sapiens
Each line gives the genes, then the name.

ESR1 (biochemical pActivity 7.93); ESR2 (biochemical pActivity 9.03) -> PD134234
ESR1 (biochemical pActivity 7.94); ESR2 (biochemical pActivity 9.55) -> PD005246
ESR1 (biochemical pActivity 7.96) -> GNE-502
ESR1 (biochemical pActivity 7.98); ESR2 (biochemical pActivity 5.5) -> PD082206
ESR1 (biochemical pActivity 7.98); ESR2 (biochemical pActivity 6.33) -> PD084780
ESR1 (biochemical pActivity 8.0); ESR2 (biochemical pActivity 6.41) -> PD084716
ESR1 (biochemical pActivity 8.0); XIAP (biochemical pActivity 8.0) -> SNIPER(ER)-87
ESR1 (biochemical pActivity 8.01); ESR2 (biochemical pActivity 8.01) -> Lasofoxifene Tartrate
ESR1 (biochemical pActivity 8.04); ESR2 (biochemical pActivity 6.34) -> PD080965
ESR1 (biochemical pActivity 8.08); ESR2 (biochemical pActivity 9.36) -> PD005600
ESR1 (biochemical pActivity 8.14; cellular pActivity 10.24); ESR2 (biochemical pActivity 8.14; cellular pActivity 10.24) -> EM-800
ESR1 (biochemical pActivity 8.19; cellular pActivity 8.68); PGR (cellular pActivity 8.44) -> PD081751
ESR1 (biochemical pActivity 8.25; cellular pActivity 8.74); CRBN (cellular pActivity 9.22) -> PD155478
ESR1 (biochemical pActivity 8.28; cellular pActivity 8.84); CRBN (cellular pActivity 9.4) -> PD155470
ESR1 (biochemical pActivity 8.3); ESR2 (biochemical pActivity 6.96) -> PD082759
ESR1 (biochemical pActivity 8.31); ESR2 (biochemical pActivity 6.92) -> PD085266
ESR1 (biochemical pActivity 8.37; cellular pActivity 7.89) -> (R)-SRN-927
ESR1 (biochemical pActivity 8.39; cellular pActivity 8.0) -> ZB716
ESR1 (biochemical pActivity 8.4); ESR2 (biochemical pActivity 6.28) -> PD084264
ESR1 (biochemical pActivity 8.4); ESR2 (biochemical pActivity 6.79) -> PD081943
ESR1 (biochemical pActivity 8.4); ESRRG (biochemical pActivity 7.89) -> PD015530
ESR1 (biochemical pActivity 8.41); ESR2 (biochemical pActivity 7.09) -> PD080748
ESR1 (biochemical pActivity 8.43; cellular pActivity 8.04); ESR2 (biochemical pActivity 8.42; cellular pActivity 6.81); PGR (cellular pActivity 7.92) -> GW7604
ESR1 (biochemical pActivity 8.43; cellular pActivity 8.82); CRBN (cellular pActivity 9.22) -> PD155480
ESR1 (biochemical pActivity 8.44); ESR2 (biochemical pActivity 6.44) -> PD082827
ESR1 (biochemical pActivity 8.44); GHSR (biochemical pActivity 6.72; cellular pActivity 8.33); CD36 (biochemical pActivity 5.74) -> U-75799E
ESR1 (biochemical pActivity 8.46; cellular pActivity 9.3); ESR2 (biochemical pActivity 7.76; cellular pActivity 8.92) -> lasofoxifene
ESR1 (biochemical pActivity 8.48; cellular pActivity 8.89); CRBN (cellular pActivity 9.3) -> PD155484
ESR1 (biochemical pActivity 8.49); ESR2 (biochemical pActivity 8.49) -> PD181970
ESR1 (biochemical pActivity 8.49; cellular pActivity 8.82); CRBN (cellular pActivity 9.15) -> PD155464
ESR1 (biochemical pActivity 8.55) -> (S)-LY-3484356 (tosylate)
ESR1 (biochemical pActivity 8.57); ESR2 (biochemical pActivity 8.57) -> MOXESTROL
ESR1 (biochemical pActivity 8.57; cellular pActivity 7.71); ESR2 (agonist; biochemical pActivity 9.72; cellular pActivity 9.18; drug target) -> ERTEBEREL
ESR1 (biochemical pActivity 8.66; cellular pActivity 9.03); CRBN (cellular pActivity 9.4) -> PD155462
ESR1 (biochemical pActivity 8.68; cellular pActivity 8.99); CRBN (cellular pActivity 9.3) -> PD155482
ESR1 (biochemical pActivity 8.69); ESR2 (biochemical pActivity 8.69) -> ICI-164384
ESR1 (biochemical pActivity 8.7) -> ZD 9238 S enantiomer
ESR1 (biochemical pActivity 8.7); ESR2 (biochemical pActivity 6.61) -> PD081873
ESR1 (biochemical pActivity 8.7); ESR2 (biochemical pActivity 6.87) -> PD081353
ESR1 (biochemical pActivity 8.72; cellular pActivity 9.06); CRBN (cellular pActivity 9.4) -> PD155466
